SGK3 (serum/glucocorticoid regulated kinase family member 3)
Homo sapiens, KEA3, PhosphoNetworks.rawKSI library

Content: substrates found on protein microarrays (PhosphoNetworks)

Substrates (88):
ABI2, ACAP2, ASPSCR1, CD99L2, CDK2AP1, CHGB, CKM, CRIP1, CRIP2, CSDE1, CSRP1, CSRP2, CSRP3, CSTF2T, CTTN, DDX39A, DYNC1I1, EGFR, EIF4A3, ENO1, ETS1, EXOSC3, EXOSC7, FIP1L1, GPBP1L1,
HHAT, KCNIP1, KCNIP4, KHDC4, KHDRBS2, LAS1L, LIG1, LZTFL1, MDM4, MED1, MEOX1, MTA1, NCBP2, NFATC4, NIPBL, NOC2L, NSUN3, NUDT3, NUP107, NXF3, OTUD7B, PDCD5, PINX1, POP7, PPP1R13L,
PQBP1, PRKAR1A, R3HDM2, RAG2, RBM17, RBPMS, RNASEH2C, RNF114, RUVBL2, SERBP1, SF3B4, SNUPN, SOX10, SPAG7, SRA1, SSX2, SSX3, TERF2IP, TFPT, TPI1, TRIM26, TRIM28, TSC22D4, UBE2V2, UBXN1,
UHMK1, VHL, WDR45B, XPA, XRCC4, ZC3H7A, ZDHHC5, ZHX1, ZHX3, ZMYM3, ZNF428, ZNF784, ZYX
